# Dna polymerase rev1 (DNAPOL-REV1)

Organism: Drosophila melanogaster
Source: FlyBase gene groups

Members (1):
- Rev1 (DNA polymerase Rev1)

Identifier: FBgg0001215
Parent terms: subgroup of Dna polymerases (DNAPOL)
